Organism: Homo sapiens
Source: DISEASES (Jensen lab), knowledge channel; confidence from 1 to 5

Genes annotated directly: confidence 4, UniProtKB-KW (8):
ACTC1, CITED2, GATA4, GATA6, MYH6, NKX2-5, TBX20, TLL1

Further genes annotated to more specific terms (3):
RECQL4, TBX5, TXNL4A

Term: atrial heart septal defect
A heart septal defect located in in the septum that separates the two atria of the heart.
Identifier: DOID:1882
Synonyms: atrial septal defect; atrial septal defects; atrioseptal defect; auricular septal defect; congenital atrial septal defect; interatrial septal defect
Parent terms: is a heart septal defect
Child terms with annotated genes: rapadilino syndrome (1); Holt-Oram syndrome (1); Oculootofacial Dysplasia (1)
